abnormality of hair pigmentation
Homo sapiens, Harmonizome dataset GWASdb SNP-Phenotype Associations

An abnormality of hair pigmentation (color). (Human Phenotype Ontology, HP_0009887)

Link: http://jjwanglab.org/gwasdb/gwasdb2/gwasdb2/go_trait/HP:0009887
Set type: phenotype
Association: gene-phenotype associations by manual GWAS curation
Measurement: genetic association by data aggregation from genome-wide association and other genetic association studies

Genes (29):
HERC2 MC1R FANCA CDK10 OCA2 AFG3L1P ZNF276 DPEP1 SPATA33 SPIRE2 TPCN2 IRF4 CHMP1A PRDM7 DBNDD1 ANKRD11 CDK5RAP1 SPATA2L CPNE7 SPG7 TUBB3 DEF8 DRC4 SLC45A2 SLC24A4
ZNF778 CENPBD1P EXOC2 KIRREL3
